2-methylbutanoate-CoA ligase activity
Mus musculus, Gene Ontology annotations

Catalysis of the reaction: ATP + 2-methylbutanoate + CoA = AMP + diphosphate + 2-methylbutanoyl-CoA.

Identifier: GO:0043759
Synonyms: branched chain acyl CoA synthetase (ADP-forming) activity; branched chain acyl-CoA synthetase (ADP-forming) activity; branched-chain acyl CoA synthetase (ADP-forming) activity
Parent terms: is a short-chain fatty acid-CoA ligase activity
Aspect: molecular function
Evidence codes: EXP inferred from experiment; IEA electronic annotation

Genes annotated directly (1):
- Acsm3 (acyl-CoA synthetase medium-chain family member 3): enables, EXP PMID:11470804; IEA
